Gene set: cuticle
Species: Caenorhabditis elegans
Database: WormEnrichr library Anatomy AutoRIF
Set type: genes linked to the term through PubMed papers that mention both

Genes (284):
abu-14, acs-20, acs-22, act-1, act-4, act-5, adt-1, adt-2, agef-1, anc-1, asp-1, asp-18, atn-1, bah-1, bcc-1, bli-1, bli-3, bli-4, bli-5, bus-1, bus-12, bus-17, bus-18, bus-2, bus-4,
bus-8, C14E2.4, cah-4, cah-6, calu-1, catp-1, cct-5, cdc-42, cdh-3, ced-13, ced-9, ceh-18, cfz-2, che-14, chhy-1, chs-1, cht-5, clec-48, cnb-1, col-12, col-121, col-13, col-138, col-158, col-17,
col-19, col-2, col-36, col-38, col-40, col-41, col-49, col-63, col-71, col-8, col-84, cpi-1, cpi-2, cpl-1, cpz-1, cut-1, cut-2, cut-3, cut-5, cut-6, cuti-1, cyc-1, cyn-9, cyp-13A12, cyp-25A1,
cyp-33C8, daao-1, daf-12, daf-15, daf-16, daf-18, daf-2, daf-4, daf-9, dbl-1, dim-1, dop-4, dpy-10, dpy-11, dpy-13, dpy-17, dpy-18, dpy-2, dpy-3, dpy-31, dpy-5, dpy-7, dpy-9, duox-2, efsc-1,
egg-6, egl-1, egl-10, egl-17, egl-30, egl-38, egl-5, elt-1, elt-3, emb-9, eng-1, eri-1, erm-1, F46C5.9, fasn-1, fkb-3, fkb-4, fkb-5, fshr-1, glc-1, glf-1, glod-4, glp-1, goa-1, gpd-1,
gpd-2, gpn-1, grd-4, grl-20, grl-3, gsr-1, hbl-1, hlh-6, hog-1, hrg-11.3, hsp-16.2, hsp-6, hsp-90, hyl-2, ifb-1, ifb-2, igdb-2, itr-1, K07C5.2, lbp-1, lbp-2, lbp-3, lec-2, let-2, let-23,
let-4, let-653, lev-11, lgg-1, lig-4, lim-7, lin-14, lin-22, lin-28, lin-29, lin-31, lin-35, lin-53, lmn-1, lon-1, lon-2, lon-3, lon-8, lpr-5, lrp-1, lrr-1, mab-10, mab-5, mab-9, mdh-1,
mec-8, mgl-2, mlt-2, mlt-3, mlt-4, mlt-7, mom-5, mua-3, mua-6, mup-4, nas-36, nas-37, nekl-2, nekl-3, nep-4, nex-1, nex-2, nex-3, nhr-23, nhr-25, nhr-41, nud-1, osm-11, osm-7, osm-8,
pah-1, pat-3, pdi-2, pdi-3, peb-1, pha-4, phy-2, phy-3, phy-4, pod-2, prdh-1, prdx-2, pxf-1, qua-1, rdy-2, rme-2, rnf-5, rol-3, rol-6, rol-8, rpb-7, rplp-0, rsp-3, sbp-1, sec-23,
sfa-1, sid-3, sir-2.1, skn-1, slcf-1, slo-1, sma-1, sma-2, smo-1, smu-1, smu-2, snf-12, sod-1, sqt-1, sqt-2, sqt-3, srap-1, srf-3, sta-2, sur-2, suro-1, sym-1, sym-2, sym-3, sym-4,
tax-6, tbb-1, tbb-2, tbc-16, tir-1, tpst-1, tpst-2, trxr-1, tsp-15, ugt-18, ugt-19, ugt-41, ugt-63, unc-22, unc-25, unc-3, unc-52, unc-53, unc-60, unc-63, unc-64, unc-73, unc-75, unc-8, unc-83,
unc-84, unc-86, unc-95, vab-10, vha-5, vit-2, vit-6, wdr-46, Y39G8C.2
